Repaglinide
Homo sapiens, DSigDB

Evidence: PubChem bioassay activity

Targets (3):
- DRD3 (dopamine receptor D3)
- AR (androgen receptor): Potency 11.3588 uM
- NR3C1 (nuclear receptor subfamily 3 group C member 1): Ratio Potency (uM) 5.74128 uM; Potency 8.1098 uM
